GO term: facial nucleus development
Species: Homo sapiens
Database: Gene Ontology annotations
Description: The process whose specific outcome is the progression of the facial nucleus over time, from its formation to the mature structure.
Identifier: GO:0021754
Parent terms: is a neural nucleus development; part of pons development
Aspect: biological process
Evidence codes: IEA electronic annotation

Genes annotated directly (1):
- ATF2 (activating transcription factor 2): involved in, IEA
